ALFUZOSIN HYDROCHLORIDE
Homo sapiens, DGIdb

Targets (4):
- ADRA1B (adrenoceptor alpha 1B): agonist; ChEMBL
- ADRA1A (adrenoceptor alpha 1A): agonist; ChEMBL, TTD
- NFE2L2 (NFE2 like bZIP transcription factor 2): DTC
- ADRA1D (adrenoceptor alpha 1D): agonist; ChEMBL
